larval abdominal segment 6
Drosophila melanogaster, FlyBase phenotype annotations (phenotypic class, or the anatomical structure affected)

Any abdominal segment 6 of the larva.

Identifier: FBbt:00001753
Parent terms: is a abdominal segment 6; is a larval abdominal segment A2-7
Child terms with annotated genes: anterior dorsal histoblast nest abdominal 6 (1); posterior dorsal histoblast nest abdominal 6 (1); ventral histoblast nest abdominal 6 (1); spiracular histoblast nest abdominal 6 (1); abdominal 6 lateral monoscolopidial chordotonal organ lch1 (2); abdominal 6 lateral pentascolopidial chordotonal organ lch5 (18); abdominal 6 lateral trichoid sensillum lh1 (1); abdominal 6 lateral trichoid sensillum lh2 (1); abdominal 6 lateral campaniform sensillum lc1 (1); abdominal 6 ventral monoscolopidial chordotonal organ vch1 (7); abdominal 6 ventral denticle belt (39); hypodermal muscle of larval abdominal 6 (23); larval abdominal 6 neuromere (1)

Genes whose perturbation gives this phenotype (8):
- E(z) (Enhancer of zeste): E(z)<32> (maternal effect, heat sensitive) PMID:2341036
- gt (giant): gt<X11> PMID:10866651
- hry (hairy): hry<41> PMID:17246301; hry<i22> PMID:17246301; hry<25> PMID:17246301
- Pcl (Polycomblike): Pcl<1> (ectopic); Pcl<1> (germline clone); Pcl<1>
- Sce (Sex combs extra): Sce<1> (germline clone)
- Scm (Sex comb on midleg): Scm<1> (ectopic); Scm<1> (germline clone); Scm<1>; 1 more
- sxc (super sex combs): sxc<1>
- Ubx (Ultrabithorax): Ubx<bxd-68>; Ubx<bxd-266>

Further genes annotated to more specific terms (71):
- ab (abrupt)
- abd-A (abdominal A)
- Abd-B (Abdominal B)
- aos (argos)
- ap (apterous)
- arm (armadillo)
- ato (atonal)
- bcd (bicoid)
- btd (buttonhead)
- Cdk4 (Cyclin-dependent kinase 4)
- cnc (cap-n-collar)
- cype (cyclope)
- D (Dichaete)
- Dr (Drop)
- drk (downstream of receptor kinase)
- drl (derailed)
- dsh (dishevelled)
- Egfr (Epidermal growth factor receptor)
- en (engrailed)
- eve (even skipped)
- Fas3 (Fasciclin 3)
- fs(2)mel2 (female sterile (2) maternal effect lethal 2)
- fs(2)mel4 (female sterile (2) maternal effect lethal 4)
- ftz (fushi tarazu)
- gcm (glial cells missing)
- gsb (gooseberry)
- gsb-n (gooseberry-neuro)
- Gug (Grunge)
- hh (hedgehog)
- hop (hopscotch)
- hth (homothorax)
- htl (heartless)
- if (inflated)
- Ino80 (INO80 complex subunit)
- insc (inscuteable)
- kn (knot)
- LanA (Laminin A)
- lola (longitudinals lacking)
- mys (myospheroid)
- N (Notch)
- nanos (nanos)
- nkd (naked cuticle)
- Nrg (Neuroglian)
- numb (numb)
- oc (ocelliless)
- pck (pickel)
- pnt (pointed)
- pon (partner of numb)
- por (porcupine)
- prd (paired)
- ptc (patched)
- Ras85D (Ras oncogene at 85D)
- rho (rhomboid)
- rib (ribbon)
- scw (screw)
- sgg (shaggy)
- slp1 (sloppy paired 1)
- slp2 (sloppy paired 2)
- smo (smoothened)
- Sos (Son of sevenless)
- spdo (sanpodo)
- spi (spitz)
- Stat92E (Signal-transducer and activator of transcription protein at 92E)
- Tig (Tiggrin)
- tin (tinman)
- tkv (thickveins)
- vah
- vcg
- vn (vein)
- vvl (ventral veins lacking)
- wg (wingless)
